Cell type: Pericytes, Skeletal muscle
Species: Homo sapiens
Database: singleCellBase
Papers: Single-cell transcriptional profiles in human skeletal muscle
Tissue: Skeletal muscle

Markers, PMID 31937892 (3):
COXFA4L2 HIGD1B RGS5
